# thigmotropism

Organism: Candida albicans SC5314
Source: Gene Ontology annotations
Aspect: biological process
Evidence codes: IMP mutant phenotype

The movement of an organism, or part of an organism, such as leaves or tendrils, in response to a touch stimulus, usually toward or away from it.

Genes annotated directly (2):
- BUD2 (Bud2p): acts upstream of or within, IMP PMID:18281602
- RSR1 (Ras family GTPase): acts upstream of or within, IMP PMID:18281602

Identifier: GO:0009652
Parent terms: is a tropism; is a response to mechanical stimulus
